# Transverse myelitis

Organism: Homo sapiens
Source: Enrichr library Rare Diseases GeneRIF Gene Lists
Set type: genes associated with a disease
Resource: https://www.ncbi.nlm.nih.gov/gene/about-generif

Genes (91):
APP, CYP27B1, IFI30, IL7R, CNTNAP2, HLA-A, IL22, IL6, AQP4, C3, GJA1, MOG, HLA-C, CD163, F2, CD226, CRP, CXCL5, HLA-B, CH25H, IL1B, STAT4, PDCD1, CD40LG, IL37,
NOTCH4, AQP5, HSPA5, GPC5, C4A, HLA-DQB1, FCRL3, PLA2G7, HMGB1, IL21, AMBP, GFAP, CD27, RANBP2, C1QC, GNE, CD58, IL27, ATG5, IL2RA, CYP7A1, PTPN22, CXCL10, CD40, F10,
SLC1A2, AQP1, DPYSL5, MMP9, HCRT, TNFRSF1A, CD6, KCNJ10, IL10, CD59, CXCL13, TNFSF4, SAA1, CXCL8, HLA-DRB1, CHI3L1, PTX3, TAX1BP1, MMP2, CST3, PAFAH1B1, IRF5, FCGR3A, SPP1, CHIT1,
HP, IRF8, TPMT, HLA-DPB1, DEFB4A, CHIA, RETN, TNFSF13B, OPA1, HLA-DQA1, IL17F, IFNAR1, IL17A, IFNA1, IL32, APOA1
